Organism: Homo sapiens
Source: DSigDB
Evidence: approved drug, ChEMBL activity

Targets (1):
- DPP4 (dipeptidyl peptidase 4)

Compound: valacyclovir
